# decreased circulating transferrin level

Organism: Mus musculus
Source: Mouse Genome Informatics, Mammalian Phenotype annotations of single-gene genotypes

reduced concentration in the blood of a plasma protein that reversibly binds and transports iron and other metal ions through the blood to the liver, spleen and bone marrow

Genes whose perturbation gives this phenotype (2):
- Enam (enamelin): Enam<abte>/Enam<+> PMID:22813216; Enam<Abte2>/Enam<+> PMID:22813216
- Umod (uromodulin): Umod<Urehd1>/Umod<+> PMID:23748428

Further genes annotated to more specific terms (8):
- Cckbr (cholecystokinin B receptor)
- Ldlr (low density lipoprotein receptor)
- Lrp1b (low density lipoprotein-related protein 1B)
- Oplah (5-oxoprolinase (ATP-hydrolysing))
- Pkn2 (protein kinase N2)
- Slc40a1 (solute carrier family 40 (iron-regulated transporter), member 1)
- Wars1 (tryptophanyl-tRNA synthetase1)
- Wdr45 (WD repeat domain 45)

Identifier: MP:0011894
Parent terms: is a abnormal circulating transferrin level; is a decreased circulating protein level
Child terms with annotated genes: decreased circulating unsaturated transferrin level (8)
